Cell type: transitional B cell, bonemarrow pelvis
Species: Homo sapiens
Database: Human Reference Atlas ASCT+B tables
Located in: Bone marrow
Organ: bonemarrow pelvis
References: DOI: 10.1073/pnas.172384399

Gene markers (6):
- IGLL5 (immunoglobulin lambda like polypeptide 5)
- CD24 (CD24 molecule)
- SOX4 (SRY-box transcription factor 4)
- FCRLA (Fc receptor like A)
- TCL1A (TCL1 family AKT coactivator A)
- BCL7A (BAF chromatin remodeling complex subunit BCL7A)

Protein markers (11):
- CD11c+/lo
- CD123-
- CD14-
- CD141hi
- CD16-
- CD19-
- CD1c-/lo
- CD3-
- CD56-
- CLEC9A+
- HLA-DR+
